Organism: Homo sapiens
Source: Alliance of Genome Resources disease annotations
Evidence codes: IAGP association of genotype and phenotype

Associated genes (1):
- RELN (reelin): implicated, IAGP

Disease: familial temporal lobe epilepsy 7
A temporal lobe epilepsy characterized by autosomal dominant inheritance of focal seizures with prominent auditory symptoms and that has material basis in heterozygous mutation in the RELN gene on chromosome 7q22.
Identifier: DOID:0060751
Synonyms: ETL7
Parent terms: is a autosomal dominant disease; is a temporal lobe epilepsy
